PLSCR4 (Homo sapiens): relations recorded in MSigDB transcription factor motif sets

PLSCR4 has its expression controlled by CDX2; MEF2A.